cellular response to virus
Mus musculus, Gene Ontology annotations

Any process that results in a change in state or activity of a cell (in terms of movement, secretion, enzyme production, gene expression, etc.) as a result of a stimulus from a virus.

Identifier: GO:0098586
Parent terms: is a response to virus
Aspect: biological process
Evidence codes: IBA biological aspect of ancestor; IDA direct assay; IEA electronic annotation; IMP mutant phenotype; ISO sequence orthology; ISS sequence or structural similarity

Genes annotated directly (32):
- Adar (adenosine deaminase, RNA-specific): involved in, IDA (occurs in lung) PMID:24882218
- Atf2 (activating transcription factor 2): involved in, IDA PMID:18802055
- Chuk (conserved helix-loop-helix ubiquitous kinase): involved in, IMP PMID:24784232; IEA; ISO
- Crebbp (CREB binding protein): involved in, IMP PMID:11583620
- Ext1 (exostosin glycosyltransferase 1): acts upstream of or within, IMP PMID:25741008
- Flt3 (FMS-like tyrosine kinase 3): acts upstream of or within, IMP PMID:20457904
- Gm11772 (predicted gene 11772): involved in, IMP PMID:31623059
- Gsdme (gasdermin E): involved in, IMP PMID:28045099; ISS; IEA; ISO
- Hsp90aa1 (heat shock protein 90, alpha (cytosolic), class A member 1): involved in, ISS; IEA
- Ifi44 (interferon-induced protein 44): acts upstream of or within, IDA PMID:32611756; IMP PMID:32611756
- Ifi44l (interferon-induced protein 44 like): acts upstream of or within, IDA PMID:32611756; IMP PMID:32611756
- Ifnb1 (interferon beta 1, fibroblast): involved in, IDA (occurs in lung) PMID:24882218; IEA
- Ikbke (inhibitor of kappaB kinase epsilon): involved in, IDA (occurs in lung) PMID:24882218
- Il21 (interleukin 21): involved in, IMP PMID:23045607
- Il6 (interleukin 6): involved in, IMP PMID:23045607
- Irf3 (interferon regulatory factor 3): involved in, IDA PMID:18802055; ISS; IEA; ISO
- Lgals8 (lectin, galactose binding, soluble 8): involved in, ISS; IEA; ISO
- Lgals9 (lectin, galactose binding, soluble 9): involved in, IMP PMID:23408620
- Mir181b-1 (microRNA 181b-1): involved in, IMP (occurs in dendritic cell) PMID:27285980
- Mir499 (microRNA 499): involved in, IMP (occurs in dendritic cell) PMID:27285980
- Mmp12 (matrix metallopeptidase 12): involved in, IMP PMID:24784232
- Nfkb1 (nuclear factor of kappa light polypeptide gene enhancer in B cells 1, p105): involved in, IMP PMID:18802055
- Pou2af1 (POU domain, class 2, associating factor 1): involved in, IMP PMID:23045607
- Pou2f2 (POU domain, class 2, transcription factor 2): involved in, IMP PMID:23045607
- Smad3 (SMAD family member 3): involved in, IDA PMID:18802055
- Tgfb1 (transforming growth factor, beta 1): involved in, IDA PMID:18802055
- Tlr3 (toll-like receptor 3): involved in, IMP PMID:18802055
- Tlr7 (toll-like receptor 7): involved in, IMP PMID:18802055
- Tomm70a (translocase of outer mitochondrial membrane 70A): involved in, ISS; IEA; ISO
- Trim6 (tripartite motif-containing 6): involved in, IDA (occurs in lung) PMID:24882218
- Vwce (von Willebrand factor C and EGF domains): involved in, IBA; IEA
- Wdfy4 (WD repeat and FYVE domain containing 4): acts upstream of or within, IMP PMID:30409884

Genes annotated directly: involved in, ISO (11):
- Mapk14 (mitogen-activated protein kinase 14)
- Fmr1 (fragile X messenger ribonucleoprotein 1)
- Ddx3x (DEAD box helicase 3, X-linked)
- Ccl19 (C-C motif chemokine ligand 19)
- Gbf1 (golgi-specific brefeldin A-resistance factor 1)
- Igtp (interferon gamma induced GTPase)
- Nlrp3 (NLR family, pyrin domain containing 3)
- Zc3hav1 (zinc finger CCCH type, antiviral 1)
- Irgm1 (immunity-related GTPase family M member 1)
- Gli2 (GLI-Kruppel family member GLI2)
- Irgm2 (immunity-related GTPase family M member 2)

Genes annotated directly: involved in, IEA (5):
- Cxcl10 (C-X-C motif chemokine ligand 10)
- Ccl5 (C-C motif chemokine ligand 5)
- Ifih1 (interferon induced with helicase C domain 1)
- Calr (calreticulin)
- Penk (preproenkephalin)

Genes annotated directly: involved in, IEA; ISO (9):
- Arf1 (ARF GTPase 1)
- Bax (BCL2-associated X protein)
- Hif1a (hypoxia inducible factor 1, alpha subunit)
- Il12a (interleukin 12a)
- Irf5 (interferon regulatory factor 5)
- Mapk11 (mitogen-activated protein kinase 11)
- Riok3 (RIO kinase 3)
- Rrp1b (ribosomal RNA processing 1B)
- Zc3h12a (zinc finger CCCH type containing 12A)
